Regulatory T(Treg) cell, Breast
Homo sapiens, CellMarker 2.0

Cell Ontology: CL:0000815
Papers: Altered X-chromosome inactivation in T cells may promote sex-biased autoimmune diseases. JCI insight 2019 (PMID 30944248)
Tissue: Breast
Condition: normal

Marker genes (1):
- FOXP3 (forkhead box P3): experiment (PMID 30944248)
